# gonadoblastoma

Organism: Mus musculus
Source: Alliance of Genome Resources disease annotations
Evidence codes: IEA electronic annotation

A cell type benign neoplasm that is composed_of a mixture of gonadal elements, such as large primordial germ cells, immature Sertoli cells or granulosa cells of the sex cord, and gonadal stromal cells (which comprises the granulosa, theca, and fibrocyte cells).

Associated genes (4):
- Akp3 (alkaline phosphatase 3, intestine, not Mn requiring): implicated via orthology, IEA based on PHO8 (Sce)
- Alpi (alkaline phosphatase, intestinal): implicated via orthology, IEA based on PHO8 (Sce)
- Alpl (alkaline phosphatase, liver/bone/kidney): implicated via orthology, IEA based on PHO8 (Sce)
- Alppl2 (alkaline phosphatase, placental-like 2): implicated via orthology, IEA based on PHO8 (Sce)

Identifier: DOID:3301
Synonyms: gonadoblastomas
Parent terms: is a cell type benign neoplasm; is a endocrine organ benign neoplasm; is a blastoma; is a 46,XY complete gonadal dysgenesis; is a Germ Cell and Embryonal Neoplasms; is a Gonadal Tissue Neoplasms
